Transcription factor: Bhlhe41 (basic helix-loop-helix family, member e41) (part 1 of 2)
Species: Mus musculus
Database: UniBind robust binding sites
Method: ChIP-seq peaks with a well-placed motif match, within 1000 bases of a transcription start site; from most of the collection's experiments

Genes with a site, most supported first (5802):
Lypla1, Gm37988, Atp6v1h, ENSMUSG00000097797, Mybl1, Sgk3, Snhg6, Cspp1, Slco5a1, Rdh10, Rpl7, Kcnq5, Ogfrl1, Smap1, Lmbrd1, Phf3, Ptp4a1, Arhgef4, Smim39, Fam168b, Hs6st1, Inpp4a, Unc50, Coa5, Tsga10,
Gm26805, Lipt1, Mrpl30, Mitd1, Rev1, Rnf149, Map4k4, Gm16894, Tpp2, Tex30, Nabp1, Gm28178, Stk17b, Gm37863, Sf3b1, Coq10b, ENSMUSG00000103030, Hspd1, Hspe1, Mars2, 1700066M21Rik, 4930558J18Rik, Bzw1, Fam117b, Wdr12,
Mettl21a, Gm28982, Ccnyl1, 2810408I11Rik, ENSMUSG00000102140, Kansl1l, Lancl1, Bard1, ENSMUSG00000093956, Xrcc5, Arpc2, Aamp, Pnkd, Ctdsp1, Cnot9, Usp37, Zfp142, Bcs1l, Cyp27a1, Cnppd1, Retreg2, Zfand2b, Farsb, Acsl3, Utp14b,
Wdfy1, ENSMUSG00000104497, Serpine2, Cul3, Agfg1, ENSMUSG00000093782, Nucleolin, ENSMUSG00000073627, Ptma, Dis3l2, Eif4e2, Gigyf2, Scly, Ilkap, Per2, Ift54, Rnpepl1, 5033417F24Rik, Capn10, Septin2, Hdlbp, Sept2, Thap4, Atg4b, St8sia4,
Macir, Gm53038, Zcchc2, Gm7160, Phlpp1, Gm20753, Kdsr, Vps4b, Tsn, Ralb, Gm27184, Tmem185b, Dbi, 3110009E18Rik, En1, Insig2, Gm37174, Ddx18, Actr3, Slc35f5, Ccnt2, 2900009J06Rik, Ubxn4, Pfkfb2, Gm29427,
ENSMUSG00000086706, Dyrk3, Slc41a1, Elk4, Nuak2, Ppp1r15b, Gm26616, Zbed6, Zc3h11a, Adipor1, Rabif, Ube2t, Timm17a, Ddx59, 9230116N13Rik, ENSMUSG00000104509, Gm4258, Gm28556, Cdc73, Glrx2, Uchl5, Ro60, Gm29170, ENSMUSG00000077516, Ivns1abp,
ENSMUSG00000100954, Rnf2, Arpc5, Rgl1, Shcbp1l, Dhx9, Rgs16, Glul, Teddm2, Mir8114, Gm9530, Stx6, Acbd6, Tor1aip1, Tor1aip2, Cacybp, 4933417C20Rik, Rabgap1l, Klhl20, Prdx6, ENSMUSG00000089353, Suco, Mettl13, Prrc2c, Kifap3,
Atp1b1, Sft2d2, Creg1, Pou2f1, Gm26665, Tada1, Fam78b, Gm16701, ENSMUSG00000102548, Aldh9a1, ENSMUSG00000053925, Alyref2, ENSMUSG00000091993, ENSMUSG00000094668, Ly9, Slamf7, Dcaf8, Tagln2, Gm26801, Adss2, Cox20, ENSMUSG00000086350, Smyd3, Tfb2m, Cnst,
Coq8a, Itpkb, ENSMUSG00000055676, Parp1, Acbd3, H3f3a, H3f3aos, Sde2, Ephx1, Nvl, Cnih4, Lbr, Gm5533, Trp53bp2, ENSMUSG00000073482, ENSMUSG00000102234, Aida, Brox, Hlx, Rab3gap2, Eprs1, ENSMUSG00000097261, Rrp15, ENSMUSG00000097784, Gm38155,
Vash2, D730003I15Rik, Ints7, Dtl, Lpgat1, Nek2, Gm38037, Slc30a1, Hhat, Syt14, A130010J15Rik, A330023F24Rik, Gm16897, Mthfd1l, Akap12, Zbtb2, Rmnd1, Dcph1, Fbxo5, Cnksr3, Gm21321, Lrp11, Pcmt1, Zc3h12d, Rab32,
Shprh, Fbxo30, ENSMUSG00000097007, Utrn, Cited2, Abracl, Tnfaip3, Bclaf1, ENSMUSG00000069713, Hbs1l, Enpp1, Epb41l2, Echdc1, ENSMUSG00000110830, Rnf146, Gm30698, Trmt11, Tspyl1, Hdac2, Rev3l, Traf3ip2os1, Mfsd4b3-ps, Slc16a10, Rpf2, Cdk19,
ENSMUSG00000038491, Zbtb24, Smpd2, Ppil6, Cd164, Armc2, 1700016J18Rik, Foxo3, Snx3, Bend3, Mtres1, ENSMUSG00000111377, Qrsl1, Rtn4ip1, Gm48065, Prep, Ascc3, Gopc, Gm47580, Nus1, Hsf2, 4930467K11Rik, Serinc1, Ranbp2, Septin10,
Sowahc, Micu1, Gm36750, Sgpl1, Eif4ebp2, Sar1a, ENSMUSG00000112581, Vps26a, Ddx50, Ccar1, Hnrnph3, Pbld2, Atoh7, Sirt1, Ctnna3, Reep3, Nrbf2, Ado, Cabcoco1, Rhobtb1, A930033H14Rik, Ccdc6, Cisd1, Rab36, Specc1l,
Cabin1, Ddt, Gstt2, Smarcb1, Mmp11, Chchd10, Dip2a, Lss, Sumo3, Gm49325, Pfkl, Gatd3a, Trappc10, Cstb, Pdxk, Hacl2, Cdc34, Bsg, Gm25794, Rnf126, Ptbp1, E130317F20Rik, Tmem259, Sbno2, Cbarp,
Atp5f1d, Cirbp, Fam174c, Gamt, Dazap1, Mex3d, Mbd3, Klf16, Adat3, Scamp4, Csnk1g2, Mknk2, Sf3a2, Plekhj1, Timm13, Gadd45b, Sgta, Thop1, Zbtb7a, Pias4, Eef2, Matk, Apba3, Mrpl54, Pip5k1c,
Fzr1, Dohh, Nfic, Tle6, Uqcc6, Hcfc2, 1700028I16Rik, Nopchap1, Washc4, Polr3b, ENSMUSG00000097309, Cry1, ENSMUSG00000112326, Prdm4, Fbxo7, ENSMUSG00000097692, 1810014B01Rik, Utp20, Ikbip, Apaf1, Slc25a3, Tmpo, Amdhd1, Ccdc38, Fgd6,
Vezt, Gm49628, Socs2, 5730420D15Rik, Ube2n, Nudt4, Eea1, Btg1, Atp2b1, ENSMUSG00000112082, Gm34983, Zdhhc17, Osbpl8, Nap1l1, Krr1, Tbc1d15, Rab21, ENSMUSG00000112301, Tmem19, Thap2, Zfc3h1, Rab3ip, ENSMUSG00000112627, Mdm2, Dyrk2,
Cand1, Irak3, Gns, Rassf3, Tbk1, Xpot, Mirlet7i, ENSMUSG00000112237, Usp15, ENSMUSG00000099088, Gm4129, Atp23, Tsfm, Marchf9, Cdk4, Slc26a10, Pip4k2c, Ddit3, ENSMUSG00000092384, LOC139637967, Mars1, Shmt2, ENSMUSG00000040195, ENSMUSG00000087163, Naca,
Ptges3, Cnpy2, Pa2g4, Erbb3, Dnajc14, Tmem198b, Bloc1s1, Patz1, Morc2a, Tug1, Osbp2, Tcn2, Pes1, Mtmr3, Ap1b1, Kremen1, Znrf3, Urgcp, Ube2d-ps, Dbnl, Pold2, Ddx56, Zmiz2, Ppia, ENSMUSG00000086839,
Purb, Snora9, Snhg15, Tns3, Gm11992, Sun3, Zpbp, Ikzf1, ENSMUSG00000085652, Ppp3r1, C1d, Sertad2, Peli1, Xpo1, Sanbr, Rel, ENSMUSG00000085167, Ccdc88a, Rtn4, Nprl3, Ubtd2, Stk10, Efcab9, Npm1, Pank3,
Mat2b, Pwwp2a, Rnf145, Or2v1, Ifi47, ENSMUSG00000082116, Zfp62, Mgat1, Rasgef1c, Rnf130, Canx, Rufy1, Zfp2, N4bp3, D930048N14Rik, Sec24a, Jade2, Ube2b, Gm12204, Aff4, Uqcrq, Rad50, Mir7671, Irf1, Slc22a5,
Fnip1, Lyrm7, Slc36a1, G3bp1, Larp1, Cnot8, Zfp672, ENSMUSG00000087347, Rnf187, Iba57, Snap47, Jmjd4, Pld6, Flcn, ENSMUSG00000087249, Rai1, Tom1l2, Drc3, Gid4, Atpaf2, Alkbh5, Mief2, Mir5100, Top3a, Smcr8,
Shmt1, Dhrs7b, Tmem11, Natd1, Map2k3, Map2k3os, Usp22, Aldh3a2, Mapk7, B9d1, ENSMUSG00000060808, Grap, Sack1g, Zswim7, Ttc19, Ubb, ENSMUSG00000087120, Snord49b, Snord49a, 2410006H16Rik, Tvp23b, Map2k4, Zkscan6, Ndel1, Rpl26,
Vamp2, Per1, Rnf227, Eif4a1, Senp3, Tnfsf13os, Eif5a, Dvl2, Slc25a11, Rnf167, Pfn1, Zfp3, Rabep1, C1qbp, Dhx33, Spns2, Camkk1, 4732414G09Rik, Mettl16, Tsr1, Sgsm2, Srr, Smg6, Ovca2, Rpa1,
Smyd4, Wdr81, Mir22hg, Myo1c, Dhrs13, Dhrs13os, Traf4, Nek8, Tlcd1, Rab34, Bltp2, Pigs, Tmem97, ENSMUSG00000085941, Utp6, Suz12, Cdk5r1, Myo1d, Rffl, Pex12, Synrg, Tada2a, Aatf, Dhrs11, 4930502E09Rik,
Ggnbp2, Myo19, Pigw, Gm26439, Cltc, Dhx40, Trim37, Gm11491, Ppm1e, Rad51c, Tex14, ENSMUSG00000098943, ENSMUSG00000105025, ENSMUSG00000098925, ENSMUSG00000105115, Dynll2, Srsf1, Gm11508, Msi2, C030037D09Rik, Akap1, Scpep1, Trim25, Dgke, Hlf,
Utp18, Mbtd1, Spag9, Rsad1, Xylt2, Gm11542, Spop, Phb1, Zfp652, Zfp652os, Phospho1, ENSMUSG00000085578, 4833417C18Rik, Cdk5rap3, D030028A08Rik, Tbkbp1, Mrpl45, Arhgap23, ENSMUSG00000085586, ENSMUSG00000093004, Cisd3, Snora21, Rpl23, Lasp1, Fbxl20,
Cdk12, Mien1, Gm12352, Ikzf3, Zpbp2, Ormdl3, Thra, Gm12359, Casc3, Wipf2, Rara, Eif1, Stat5a, Mlx, Retreg3, Tubg1, Psme3, Nbr1, Dusp3, Cfap97d1, Hdac5, Mir8101, Hrob, Atxn7l3, Slc25a39,
Gjc1, Dcakd, Spata32, Arhgap27, Rprml, Nsf, Tlk2, ENSMUSG00000099681, Tanc2, Ern1, Polg2, Cep95, Ddx5, Smurf2, ENSMUSG00000099125, 1810010H24Rik, Bptf, Nol11, Gna13, Gm11696, Arsg, Slc16a6, Abca5, Map2k6, Sstr2,
Dnai2, Kif19a, Nat9, Slc38a12, Fdxr, Nt5c, Sumo2, Unk, Trim65, Acox1, Ten1, Rnf157, Jmjd6, Mettl23, Mfsd11, Srsf2, Snhg20, ENSMUSG00000088529, Mir6516, Sec14l1, Tnrc6c, Tmc6, Tmc8, Cyth1, Usp36,
Cbx2, Cbx4, Sgsh, Slc26a11, Rnf213, Bahcc1, P4hb, Aspscr1, Fasn, Slc16a3, Ogfod3, Hexd, Narf, Rab10os, Rab10, Asxl2, 1110002L01Rik, Dtnb, Dnmt3a, Itsn2, Gm3625, Wdcp, Hs1bp3, Pum2, Laptm4a,
Ttc32, Smc6, Gen1, Lpin1, Slc66a3, Odc1, Cpsf3, ENSMUSG00000062352, Ywhaq, Gm4419, Klf11, Adi1, Bcap29, Prkar2b, Nampt, Sypl1, Atxn7l1, Snx13, Ahr, Gm48236, Tspan13, Bzw2, Ankmy2, Crppa, ENSMUSG00000091007,
Arl4a, Arl4aos, Ifrd1, Gm7008, Mir1938, Immp2l, Dnajb9, Mir5627, Strn3, Ap4s1, Hectd1, Dtd2, Arhgap5, Gm47552, Cfl2, ENSMUSG00000113209, Mipol1, Prps1l3, Mia2, Fbxo33, Gm527, Prpf39, Mgat2, Rpl36al, Dnaaf2,
9330151L19Rik, Gm49383, Arf6, ENSMUSG00000052673, Vcpkmt, Cdkl1, ENSMUSG00000020992, Sav1, Nin, Frmd6, ENSMUSG00000113900, Arid4a, 3110056K07Rik, Pcnx4, Ppm1a, Hif1a, Ppp2r5e, Wdr89, Zbtb1, Zbtb25, Fntb, Churc1, Max, Fut8, ENSMUSG00000112150,
Pals1, Atp6v1d, Eif2s1, Vti1b, ENSMUSG00000112545, ENSMUSG00000097729, Erh, Slc39a9, Susd6, Gm47941, Cox16, Map3k9, ENSMUSG00000113303, Sipa1l1, Dcaf4, Acot2, Acot6, Pnma1, Entpd5, Bbof1, Aldh6a1, Lin52, Fcf1, Arel1, Mlh3,
Acyp1, Flvcr2, Cipc, Tmed8, Samd15, Gtf2a1, Galc, Gm47439, Foxn3, 1700064M15Rik, Gm19951, Calm1, Gm10432, Gm48585, Ccdc88c, Atxn3, Golga5, Itpk1, Lyset, Moap1, Btbd7, Ddx24, Syne3, Glrx5, ENSMUSG00000088789,
ENSMUSG00000113722, Atg2b, Gskip, Papola, Cyp46a1, Yy1, Gm34220, Ppp2r5c, ENSMUSG00000113361, Hsp90aa1, Zfp839, Ankrd9, Rcor1, Traf3, Eif5, Mark3, 2810029C07Rik, Coa8, Bag5, Gm15996, Zfyve21, Ppp1r13b, Siva1, Zbtb42, ENSMUSG00000103898,
Pld4, Cdca4, Brf1, 9230104M06Rik, Tex22, Crip2, Ighm, Dync2i1, Ncapg2, D430020J02Rik, Ptprn2, Gdi2, Tasor2, Asb13, Pitrm1, Larp4b, Dip2c, Zmynd11, ENSMUSG00000088609, Actn2, Lgals8, Lyst, B3galnt2, Mplkip, Sugct,
Cdk13, Elmo1, ENSMUSG00000082396, H1f1, Gm22013, Ripor2, Mrs2, ENSMUSG00000113216, E2f3, Dusp22, Gmds, ENSMUSG00000113965, Wrnip1, D930007J09Rik, Ripk1, Serpinb6a, Psmg4, Slc22a23, Prpf4b, ENSMUSG00000113170, Fars2, Lyrm4, Rreb1, Ssr1, Snrnp48,
Txndc5, Tfap2a, Pak1ip1, A730081D07Rik, Tmem170b, Nol7, Ranbp9, Mcur1, Cd83, Gm33195, Gm47781, Jarid2, Dtnbp1, Mylip, Fam8a1, Nup153, Dek, ENSMUSG00000114681, Ptpdc1, Fam120a, Ninj1, Cenpp, Nol8, Spin1, Cks2,
Gadd45g, Drd1, Rnf44, Nsd1, Rab24, Mxd3, Prr7, B230219D22Rik, Macroh2a1, Hnrnpa0, Gkap1, Hnrnpk, Rmi1, ENSMUSG00000021557, ENSMUSG00000114526, Isca1, ENSMUSG00000089875, Fancc, ENSMUSG00000102282, Ercc6l2, Zfp367, Cdc14b, Prxl2c, Ctsl, Cdk20,
ENSMUSG00000113696, Fastkd3, Mtrr, Tent4a, Clptm1l, Trip13, Brd9, Tppp, Sdha, Ccdc127, Erap1, Rfesd, Gpr150, Arrdc3, ENSMUSG00000089827, Polr3g, Mblac2, Cetn3, ENSMUSG00000097793, Mef2c, Ccnh, Rasa1, Ssbp2, Msh3, Dhfr,
Jmy, Arsb, Gm47210, Ap3b1, Gm9776, Wdr41, F2rl1, Hmgcr, Tnpo1, Ptcd2, Mrps27, Mccc2, Rad17, ENSMUSG00000052293, ENSMUSG00000078941, Cdk7, Srek1, Nln, Sgtb, Adamts6, Cwc27, Srek1ip1, Rgs7bp, Kif2a, 3830408C21Rik,
Zswim6, Elovl7, Depdc1b, ENSMUSG00000090358, Gpbp1, Map3k1, Ccno, Snx18, Pelo, Gm10734, Nnt, ENSMUSG00000116207, Nim1k, ENSMUSG00000114369, Zbtb35, Pdhb, Fhit, Il3ra, Slc4a7, Nr1d2, Saysd1, Mrps16, ENSMUSG00000099966, Sec24c, Pofut4,
Zswim8, Ap3m1, Adk, Kat6b, Vdac2, Polr3a, Zcchc24, Anxa11, Slmap, Dennd6a, Appl1, Arhgef3, Prkcd, Sfmbt1, Pbrm1, Gnl3, Uqcc5, Bap1, Phf7, Ankrd28, Ncoa4, Ogdhl, Ercc6, Mapk8, Glud1,
Shld2, Wapl, ENSMUSG00000115007, Prxl2a, Styx, Gnpnat1, Ddhd1, Mir5131, Cnih1, Gm48933, Gmfb, Fbxo34, Ktn1, Naa30, Osgep, Apex1, Pip4p1, Supt16, ENSMUSG00000097533, Chd8, Oxa1l, Ppp1r3e, Ap1g2, Dhrs4, Ipo4,
Gmpr2, Nedd8, Ripk3, Ift88, Xpo4, Lats2, Gm49361, Sap18, Mir3077, Micu2, ENSMUSG00000097303, Rcbtb1, ENSMUSG00000090881, Nup58, Tnfrsf19, ENSMUSG00000115627, Sacs, Dleu2, ENSMUSG00000097997, ENSMUSG00000098626, Gm37820, Fam124a, Ints6, Wdfy2, Mir8098,
Fdft1, Msra, Extl3, Fzd3, Dpysl2, Gm5464, Chmp7, Rhobtb2, Sorbs3, Ppp3cc, Polr3d, Mir320, Bmp1, Rcbtb2, Rb1, Lrch1, Tpt1, Gm4285, Gpalpp1, Nufip1, Akap11, Dgkh, Wbp4, Elf1, Tdrd3,
Uchl3, Mir5130, Kctd12, Cln5, Fbxl3, Slain1, ENSMUSG00000093192, Gpr180, Abcc4, Ipo5, Dock9, ENSMUSG00000075465, Ggact, 4930594M22Rik, Rimoc1, Gm2093, Wdr70, Nup155, Nadk2, Amacr, Sub1, Retreg1, Zfp622, Ropn1l, Gm49208,
Marchf6, Cct5, Atpsckmt, Sema5a, Snhg18, Cpq, Mtdh, Rida, Pop1, Vps13b, Rnf19a, Pabpc1, Ywhaz, Gm34529, Zfp706, Gm26766, Rrm2b, ENSMUSG00000115249, Ubr5, Gm49312, Klf10, Atp6v1c1, Eif3e, Ebag9, Ext1,
Taf2, Mtbp, Mrpl13, Mtss1, Washc5, Nsmce2, Cyrib, Asap1, Ndrg1, ENSMUSG00000091412, Zfat, ENSMUSG00000093387, Chrac1, Ago2, Ptk2, Gm49066, Ptp4a3, Them6, Ly6e, Zfp41, Eef1d, Tigd5, Zfp623, Zfp707, ENSMUSG00000116120,
Ccdc166, Puf60, Gpaa1, Hgh1, Mroh1, Fbxl6, Slc52a2, Adck5, Gpt, C030006K11Rik, Arhgap39, Zfp251, Foxred2, Gga1, ENSMUSG00000084864, Pdxp, Gcat, Maff, Josd1, Gtpbp1, Cbx6, Npcd, Cbx7, Syngr1, Atf4,
Sack1f, Adsl, Rbx1, Ep300, ENSMUSG00000080527, ENSMUSG00000103520, Tef, Pmm1, Ccdc134, Shisa8, Tnfrsf13c, Ndufa6, Arfgap3, ENSMUSG00000075511, Pacsin2, Ttll1, Ttll12, Samm50, Nup50, 5031439G07Rik, Siral2, Lncppara, Ppara, Trmu, Gm49548,
Gramd4, Zbed4, Pim3, Sco2, Chkb, ENSMUSG00000079242, Gm44502, C230037L18Rik, Yaf2, Scaf11, Slc38a2, Gm38144, Hdac7, Tmem106c, Pfkm, Kansl2, Ccnt1, ENSMUSG00000091050, Rhebl1, Lmbr1l, Tuba1b, ENSMUSG00000116223, Prpf40b, Tmbim6, Nckap5l,
Cers5, Lima1, Gm49494, Dip2b, Atf1, Letmd1, ENSMUSG00000097827, Dazap2, ENSMUSG00000097093, Acvr1b, Nr4a1, Eif4b, Zfp740, Slc61a1, Espl1, Gm49479, Map3k12, ENSMUSG00000052414, Atf7, Calcoco1, Hoxc13, Hnrnpa1, Zfp263, Crebbp, Coro7,
Nmral1, Ubald1, Mgrn1, Nudt16l1, Gm16861, Rogdi, Glyr1, Ubn1, Alg1, Hapstr1, Prm1, Snn, Mrtfb, Parn, Bfar, Pphln1-ps1, Rrn3, Marf1, Mir484, Sdf2l1, Ccdc116, Ydjc, Tmem191, Thap7, Gm49785,
Dgcr2, Gm20518, Slc25a1, Zdhhc8, Ranbp1, Trmt2a, Arvcf, Gnb1l, Rtl10, 4930588K23Rik, Klhl24, Yeats2, Abcc5, Eif4g1, Polr2h, Vps8, Dgkg, Dnajb11, Tbccd1, Lpp, Il1rap, 9030404E10Rik, Hes1, Atp13a3, Lsg1,
Xxylt1, Bdh1, Gm15743, Dlg1, Dynlt2b, Tfrc, Tnk2, Rubcn, Fyttd1, Snx4, Zfp148, Umps, Gm15829, Hspbap1, Parp9, Dtx3l, ENSMUSG00000086324, Wdr5b, Fam162a, Mix23, Ildr1, Iqcb1, Eaf2, Golgb1, Gm49599,
Lrrc58, Gsk3b, Timmdc1, Poglut1, Zdhhc23, Naa50, Atp6v1a, Usf3, Atg3, Slc35a5, Btla, Abhd10, Plcxd2, Cd47, Pcnp, Filip1l, Riox2, Crybg3, Arl6, 4930547E14Rik, Chmp2b, Gbe1, Samsn1, Btg3, D16Ertd472e,
Hemk2, Cct8, B130034C11Rik, Tiam1, Scaf4, Cfap298, ENSMUSG00000116607, ENSMUSG00000065811, Il10rb, Ifnar1, Son, Gart, Donson, Gm10785, Hlcs, Vps26c, Dyrk1a, Zbtb21, Scaf8, Gm21926, Arid1b, 3300005D01Rik, Serac1, Gtf2h5, Tulp4,
Tmem181a, Ezr, Mpc1, Qki, Igf2r, ENSMUSG00000089525, Sod2, Dll1, Pdcd2, Chd1, Rgmb, Riok2, Gm53028, Zfp943, Zfp942, Srrm2, Amdhd2, Tbc1d24, Tedc2, Abca3, Abca17, Pkd1, Noxo1, Gfer, Meiob,
Clcn7, Unkl, Tsr3, Gnptg, Ube2i, Cacna1h, Stub1, Capn15, 1700022N22Rik, Nme4, Mrpl28, Dusp1, Atp6v0e, Crebrf, Gm17382, Phf1, Cuta, Zbtb9, Gm50253, Itpr3, Uqcc2, Nudt3, Gm49741, Ilrun, Bltp3a,
Rpl10a, Gm49889, Mapk14, Brpf3, Gm49864, Kctd20, ENSMUSG00000117080, Srsf3, Gm16196, Zfand3, Gm50019, Btbd9, Gm50240, Slc37a1, ENSMUSG00000118295, Wdr4, Gm50103, Ndufv3, Pknox1, ENSMUSG00000093323, Gm50455, Hsf2bp, Rrp1b, ENSMUSG00000097305, Akap8,
Wiz, Zfp871, ENSMUSG00000091968, Cyp4f41-ps, Zfp472, Hnrnpm, Kank3, Ndufa7, Rps28, Kifc1, Tapbp, Gm19412, ENSMUSG00000092512, AA388235, Hsd17b8, Brd2, H2-DMa, Atf6b, C2, Zbtb12, Ehmt2, Neu1, Vars1, Sapcd1, Bag6,
Prrc2a, Gm17705, Ltb, Mir6973a, Ddx39b, Tubb5, Dhx16, 2310061I04Rik, Gm16279, Mrps18b, Ppp1r10, Gnl1, Prr3, Gabbr1, Cdc5l, B230354K17Rik, Slc35b2, Hsp90ab1, Slc29a1, Mrpl14, Tmem63b, Abcc10, Cul9, Mrpl2, Klc4,
Mea1, Klhdc3, Cnpy3, Pex39, Treml2, Rftn1, Dazl, Plcl2, Tbc1d5, Satb1, Rab5a, Kat2b, Sgo1, Yju2, Gm16712, Sh3gl1, Ubxn6, Hdgfl2, Sema6b, Mydgf, Kdm4b, Safb2, Safb, Lonp1, Mllt1,
Gtf2f1, ENSMUSG00000109739, Crb3, Fbxl17, Vapa, Rab31, Ppp4r1, Ralbp1, ENSMUSG00000117335, Twsg1, Ankrd12, Ndufv2, Washc1, Zbtb14, ENSMUSG00000097154, Myl12a, Gm49909, Lpin2, Emilin2, Spdyaos, Ypel5, Memo1, Dpy30, Spast, Birc6,
Rasgrp3, Fam98a, Prkd3, Cdc42ep3, Gm17315, Atl2, Arhgef33, Gm10190, Thumpd2, Eml4, ENSMUSG00000117393, Lrpprc, Socs5, Epcam, Gm1976, Zfp438, Zeb1, ENSMUSG00000063087, ENSMUSG00000103138, Arhgap12, Epc1, Mir1893, Gm28529, Ccny, Thoc1,
Rock1, Esco1, Rbbp8, Gm50069, Rmc1, Osbpl1a, Ss18, Taf4b, Trappc8, Rnf138, Mapre2, ENSMUSG00000086287, Galnt1, Tpgs2, AW554918, Slc25a46, ENSMUSG00000092124, Ammecr1l, Map3k2, Wdr36, Apc, Gm10548, Reep5, Fam13b, Egr1,
Hspa9, Snhg4, Matr3, ENSMUSG00000118358, Ankhd1, Slc35a4, Apbb3, Spry4, ENSMUSG00000118257, Arhgap26, Nr3c1, Yipf5, Dcp2, Ythdc2, Ap3s1, Atg12, Srfbp1, Snx2, Csnk1g3, Gm4221, Lmnb1, Slc12a2, Isoc1, Dctn4, Tcof1,
Hmgxb3, Grpel2, 1500015A07Rik, Adrb2, Gm9949, Nedd4l, Malt1, Sec11c, Pmaip1, Afg3l2, Seh1l, Gm26910, Rnmt, Mims1, Tcf4, Poli, Mex3c, Me2, Cxxc1, Mbd1, Dym, Smad2, Pias2, Haus1, Atp5f1a,
Epg5, Slc14a1, Ctdp1, Gm50209, Nfatc1, Ptgr3, Cpt1a, Tesmin, 1810055G02Rik, Gm36608, Kmt5b, Chka, ENSMUSG00000082848, Ndufv1, Coro1b, Rad9a, Gm30082, Ankrd13d, Kdm2a, Pcx, Rbm4b, Ccs, Ccdc87, B4gat1, Gm50388,
Sart1, ENSMUSG00000117959, Ccdc85b, Snx32, Ap5b1, Kat5, Map3k11, Pcnx3, Gm50315, ENSMUSG00000043488, Neat1, ENSMUSG00000098986, Pola2, Mrpl49, Fau, Arl2, Ehd1, Gm14963, Sf1, ENSMUSG00000079467, Rasgrp2, ENSMUSG00000052188, Rps6ka4, Prdx5, Trmt112,
Esrra, Ppp1r14b, Stip1, Macrod1, Naa40, Rcor2, Atl3, Taf6l, Bscl2, Uqcc3, B3gat3, Tut1, Gm50343, Rab3il1, Fen1, Tmem258, Ccdc86, Patl1, Osbp, Dtx4, Zfp91, Lpxn, Gm44505, Psat1, Vps13a,
ENSMUSG00000046388, Carnmt1, Zfand5, 1110059E24Rik, Abhd17b, 2410080I02Rik, Apba1, Fxn, Pabir1, Zng1, Dmrt3, Smarca2, Cdc37l1, Rcl1, Plgrkt, Ric1, A930007I19Rik, Ermp1, Sgms1, Atad1, Rnls, Lipo3, ENSMUSG00000118513, Stambpl1, Acta2,
Pank1, Kif20b, Pcgf5, Gm47735, Fgfbp3, Btaf1, Kif11, Exoc6, Slc35g1, Noc3l, Tbc1d12, Hells, Ccnj, Pik3ap1, Lcor, Frat1, Mms19, Ubtd1, Got1, Slc25a28, BC037704, Entpd7, Cutc, Cox15, Erlin1,
Scd2, Slf2, Mrpl43, Twnk, Lzts2, Btrc, ENSMUSG00000114673, Nolc1, Elovl3, Nfkb2, 4833438C02Rik, Cnnm2, Pcgf6, Pdcd11, Atp5mk, Sfr1, Add3, Smndc1, ENSMUSG00000117768, Pdcd4, Zdhhc6, Vti1a, Tcf7l2, Casp7, Atrnl1,
Cacul1, ENSMUSG00000092655, Nanos1, Nmt2, Rpp38, Meig1, Dclre1c, Cdnf, Msantd7, Hspa14, Sephs1, Usp6nl, ENSMUSG00000118578, Atp5f1c, Kin, Pfkfb3, Gm37975, Arl5b, Nsun6, Dnajc1, Bmi1, Enkur, Thnsl1, Pdss1, ENSMUSG00000069136,
Acbd5, Ehmt1, Arrdc1, Zmynd19, Nelfb, Tprn, Man1b1, Uap1l1, Abca2, Tmem250, Qsox2, Sec16a, 0610009E02Rik, Egfl7, Gm20532, Slc2a6, Vav2, Wdr5, Ralgds, Ddx31, Gtf3c4, Setx, Dync2i2, Zdhhc12, Tbc1d13,
Spout1, Kyat1, Lrrc8a, ENSMUSG00000100747, Dolpp1, Crat, Ptpa, Gm32316, Fnbp1, Ncs1, Ass1, ENSMUSG00000050592, Stxbp1, Lrsam1, Rpl12, Zbtb43, Gapvd1, Psmd5, Gsn, Rabgap1, Strbp, Nr6a1, Golga1, Ppp6c, Qtman,
Acvr2a, Orc4, Mbd5, Rif1, Gm13572, Marchf7, Tank, Psmd14, Ssb, Mettl5, ENSMUSG00000085735, Tlk1, Dcaf17, Mettl8, Hat1, Dlx2, Pdk1, Cdca7, Sp3os, Atf2, Atp5mc3, Lnpk, ENSMUSG00000087205, Hnrnpa3, Gm24574,
Plekha3, Ube2e3, Itprid2, Zc3h15, Fam171b, Zdhhc5, Ssrp1, P2rx3, Fnbp4, Mtch2, Ckap5, Cry2, Hsd17b12, Commd9, Trim44, Apip, Pdhx, Nat10, Prrg4, Lpcat4, Slc12a6, ENSMUSG00000096764, Dph6, Gm13972, Fsip1,
Gpr176, Bub1b, Dll4, Ino80, Oip5os1, Tyro3, Mga, Zfp106, Tmem62, ENSMUSG00000105465, Mapda, Lcmt2, Serf2, Frmd5, Eif3j1, ENSMUSG00000104603, Spg11, Sord, Spata5l1, Slc30a4, Bloc1s6, Bloc1s6os, Dut, Shc4, Eid1,
Usp8, Trpm7, Blvra, Snrnp200, 1810024B03Rik, Ciao1, Tmem127, Stard7, ENSMUSG00000103957, Dusp2, Bcl2l11, Zc3h8, Zc3h6, Gm10762, Nop56, Snord110, Vps16, Pced1a, Ubox5, Fastkd5, Ddrgk1, Adissp, ENSMUSG00000087405, Cds2, Mcm8,
Trmt6, Ndufaf5, Esf1, Kif16b, Dstn, Snx5, Mgme1, Kat14, Pet117, Dtd1, Insm1, Ralgapa2, Nanp, Fkbp1a, ENSMUSG00000087433, Tbc1d20, Sox12, ENSMUSG00000079001, Commd7, Dnmt3b, ENSMUSG00000079000, Cbfa2t2, 1700003F12Rik, E2f1, Zfp341,
ENSMUSG00000097602, Raly, Mmp24os1, Eif6, Gm16098, Ergic3, 6430550D23Rik, Spag4, Phf20, Cnbd2, Scand1, Dlgap4, 4930405A21Rik, Rab5if, 5430405H02Rik, Dsn1, Src, Bpi, Ralgapb, Dhx35, Plcg1, Chd6, Gm45447, Srsf6, Oser1,
ENSMUSG00000099632, Pkig, Dnttip1, Wfdc3, Acot8, Zswim3, Ctsa, Neurl2, Slc35h1, Elmo2, Gm11461, Arfgef2, Cse1l, Znfx1, Zfas1, Gm25878, ENSMUSG00000098430, Rnf114, Spata2, Cebpb, Pard6b, Zfp217, Aurka, Cstf1, Rae1,
Rbm38, Vapb, Ctsz, Lsm14b, Hrh3, Osbpl2, Adrm1, Lama5, Rps21, Mir3091, Mrgbp, Mir124a-3, ENSMUSG00000098051, Gmeb2, Zgpat, Arfrp1, Zbtb46, Dnajc5, Prpf6, Polr3k, Hey1, Mrps28, Tpd52, Zbtb10, Snx16,
E2f5, Pde7a, Hps3, Gm43672, Tbl1xr1, Ect2, 1700125G22Rik, Tnik, Eif5a2, 1700112D23Rik, Rpl22l1, ENSMUSG00000103827, ENSMUSG00000065361, ENSMUSG00000102505, Sec62, ENSMUSG00000097786, Phc3, Prkci, Pik3ca, Atp11b, Mccc1, Mccc1os, Bltp1, Afg2a, Nudt6,
Larp1b, Pgrmc2, Jade1, Noct, Elf2, Rab33b, Gm38160, Rnf13, Pfn2, Serp1, Eif2a, Mbnl1, Slc33a1, Tiparp, 4931440P22Rik, Mir8120, Ccnl1, Gm37305, Mfsd1, Trim59, Ppm1l, Nmd3, Fnip2, 4930589L23Rik, Tmem144,
Glt28d2, Gm37240, ENSMUSG00000106508, Rps3a1, Gm37933, Lrba, Fcrl1, Etv3, Hdgf, Mettl25b, Isg20l2, Mef2d, 1700113A16Rik, Cct3, Tsacc, Pmf1, Arhgef2, ENSMUSG00000093390, Msto1, Ash1l, Dap3, Clk2, Scamp3, Zbtb7b, Ube2q1,
4632404H12Rik, Il6ra, Gm42809, Ltap1, Ubap2l, Gm53012, Jtb, Slc39a1, Dennd4b, Snapin, S100a6, Rfx5, Sema6c, Cers2, ENSMUSG00000093424, Prpf3, Gm26594, Ciart, Anp32e, Bola1, Txnip, ENSMUSG00000074398, Rnf115, Polr3c, Acp6,
Prkab2, Wars2, Man1a2, Atp1a1, Csde1, Dennd2c, Bcas2, Trim33, Rsbn1, Lrig2, ENSMUSG00000105659, Slc16a1, Ddx20, Lamtor5, Gstm1, Amigo1, Atxn7l2, Psma5, ENSMUSG00000085102, Cfap276, Elapor1, Tmem167b, Prpf38b, Eeig2, Rnpc3,
Extl2, Slc30a7, Slc72a1, Tlcd4, Cnn3, Abcd3, Gclm, Bcar3, Usp53, Sec24d, Camk2d, Larp7, Zgrf1, Neurog2, Tifa, Ap1ar, Gm43653, Fam241a, Pla2g12a, Sec24b, Rpl34, Gm42997, Hadh, Cyp2u1, ENSMUSG00000097761,
Papss1, Cisd2, Ube2d3, 4930539J05Rik, Nfkb1, Gm42822, Ddit4l, H2az1, ENSMUSG00000105676, Trmt10a, Mttp, Adh5, Metap1, Tspan5, Gbp3, Pkn2, 9530052C20Rik, Gm43646, Selenof, Hs2st1, Sh3glb1, Odf2l, Znhit6, Rpf1, Zzz3,
St6galnac3, Zranb2, ENSMUSG00000105834, Rps20, Gm24016, Sdcbp, Chd7, Asph, ENSMUSG00000092724, Plekhf2, Trp53inp1, Ccne2, Pdp1, 1700123M08Rik, Otud6b, Tmem64, Nbn, Wwp1, Usp45, Fbxl4, Mms22l, Ndufaf4, Pnrc1, Slc35a1, Smim8,
Zfp292, Mob3b, Tzmp1, Topors, Nfx1, Ube2r2, Ubap2, Vcp, Atosb, ENSMUSG00000096974, Tesk1, Ccdc107, Rmrp, ENSMUSG00000087142, Tpm2, Fam221b, Tmem8b, Clta, Gm12493, Zbtb5, 1700055D18Rik, Fbxo10, Exosc3, Shb, Ncbp1,
Tstd2, Trmo, Anp32b, Tbc1d2, Nr4a3, Tex10, Rnf20, Nipsnap3b, Klf4, Tmem245, Epb41l4b, Txn1, Dnajc25, ENSMUSG00000092345, Ugcg, Susd1, Ptbp3, ENSMUSG00000046145, Wdr31, Tmem268, Cdk5rap2, Kdm4c, ENSMUSG00000085482, Dmac1, Ttc39b,
Ccdc171, Rraga, Focad, ENSMUSG00000054351, Mtap, Cdkn2a, Mysm1, ENSMUSG00000086251, 0610025J13Rik, Alg6, Usp24, Dhcr24, Cyb5rl, Mrpl37, Ndc1, Coa7, Tut4, Cc2d1b, Gm12743, Zfyve9, Txndc12, Btf3l4, Nrdc, Faf1, Efcab14,
Mknk1, Faah, ENSMUSG00000028698, Mast2, Ipp, Gpbp1l1, Prdx1, Zswim5, Eif2b3, Rnf220, Atp6v0b, Kdm4a, Ptprf, Ebna1bp2, Cfap57, Gm12862, Ybx1, Ppcs, Zmynd12, Foxo6, Ctps1, Nfyc, Cap1, Mycl, Trit1,
Mycbp, Rragc, Gm12905, Lsm10, Thrap3, Ago3, Ago4, Psmb2, Zmym6, Phc2, Rnf19b, 1700086P04Rik, Rbbp4, Zbtb8os, Tssk3, Fam229a, Marcksl1, Ccdc28b, Tmem39b, Khdrbs1, 1700003M07Rik, Fabp3, ENSMUSG00000073752, Sdc3, Mecr,
Srsf4, ENSMUSG00000077323, Gm28872, Rcc1, Ppp1r8, Fam76a, Gpr3, Tmem222, Trnp1, Arid1a, Hmgn2, Dhdds, Ubxn11, Cep85, Zfp593, Pdik1l, Stmn1, ENSMUSG00000092812, Mtfr1l, Clic4, Rcan3, Srsf10, Zfp46, Kdm1a, Zbtb40,
Cdc42, Alpl, Kif17, Mrto4, Emc1, ENSMUSG00000048406, Ddi2, Dnajc16, Efhd2, Gm29367, Dhrs3, Mfn2, Mthfr, Clcn6, Fbxo6, Srm, Dffa, Pgd, Ube4b, Lzic, Nmnat1, Tmem201, Slc25a33, Spsb1, Eno1,
Park7, Phf13, Klhl21, Gm9768, Nol9, Tas1r1, Acot7, Icmt, Rpl22, A430005L14Rik, Lrrc47, Tprg1l, Ttc34, Rer1, Morn1, Ski, Faap20, Prkcz, Gnb1, Nadk, Slc35e2, Fndc10, Vwa1, Mrpl20, Dvl1,
Acap3, Pusl1, Sdf4, B3galt6, Noc2l, Cdk6, Gatad1, Akap9, Gtpbp10, Dbf4, Slc25a40, Rundc3b, Abcb1b, Gm5106, Phtf2, Tmem60, 5031425E22Rik, Kmt2e, ENSMUSG00000105987, Pus7, Snhg26, Tmub1, ENSMUSG00000105858, Agap3, ENSMUSG00000104190,
Rheb, Prkag2, Galnt11, ENSMUSG00000054116, 1700096K18Rik, Paxip1, Insig1, Ube3c, Selenoi, Khk, Slc5a6, Atraid, Gm9924, Mpv17, Zfp512, ENSMUSG00000106950, Ppp1cb, Gm43312, Ywhah, Ctbp1, Nkx1-1, Fam53a, ENSMUSG00000097271, Mxd4, Rnf4,
Fam193a, Nop14, Grk4, Sh3tc1, Grpel1, 2210406O10Rik, Tbc1d14, Man2b2, Wfs1, Wdr1, Rab28, Bod1l, Cpeb2, Qdpr, Lap3, Fam184b, 9630001P10Rik, Lcorl, ENSMUSG00000105459, Dhx15, 9230114K14Rik, Rbpj, Tbc1d1, Wdr19, Rfc1,
Ugdh, Smim14, Gm43552, ENSMUSG00000107195, Ube2k, Pds5a, N4bp2, ENSMUSG00000106978, Gm42646, Gm43323, Tmem33, Gm40314, Commd8, Atp10d, Fryl, Srd5a3, Tmem165, Clock, Gm7467, Exoc1, Cep135, Ppat, Paics, Hopx, ENSMUSG00000087541,
Rest, Polr2b, Noa1, Ythdc1, Mob1b, Dck, Rchy1, Thap6, G3bp2, Uso1, Naaa, Sdad1, Cnot6l, Bmp2k, Gm9484, ENSMUSG00000089809, Hnrnpd, Enoph1, Hnrnpdl, 5430416N02Rik, ENSMUSG00000098711, ENSMUSG00000098793, Gm42690, Mrps18c, Helq,
Gm43511, Klhl8, Nudt9, Gm43545, Gbp9, Lrrc8d, Zfp644, Gm28039, Tgfbr3, Glmn, Rpap2, Gm26692, ENSMUSG00000105421, Gfi1, ENSMUSG00000090030, Dr1, Pcgf3, Idua, Fgfrl1, ENSMUSG00000072762, Gtpbp6, Fbrsl1, Ddx51, Noc4l, Ep400,
Gm15559, Ttc28, Lhfpl7, Selplg, Ung, Git2, Sppl3, Mlec, Dynll1, ENSMUSG00000086368, Triap1, Gatc, Pxn, Taok3, Spring1, Rnft2, Med13l, Rbm19, Rasal1, Gm15749, Tmem116, Erp29, Acad10, Brap, Atxn2,
Sh2b3, Fam216a, Gpn3, Arpc3, Camkk2, Gm43684, Anapc5, Kdm2b, Cfap251, Diablo, Vps33a, Clip1, Gm43797, Gm42651, Denr, Ccdc62, Vps37b, ENSMUSG00000106261, Ogfod2, ENSMUSG00000085433, Pitpnm2, Mphosph9, Mtrfr, Sbno1, ENSMUSG00000099144,
Ddx55, Ccdc92, Zfp664, Ubc, Gm10382, Glt1d1, Ran, Rabgef1, Tmem248, Gm6598, Gtf2ird2, Gtf2ird1, Gm42882, Mettl27, 9030607J07Rik, Abhd11, Gm43372, Tbl2, Bcl7b, Baz1b, Pom121, Styxl1, Mdh2, Ywhag, Polr2j,
Orai2, Plod3, Znhit1, Srrt, Pop7, 9130604C24Rik, ENSMUSG00000106237, Agfg2, Mepce, Lamtor4, Gpc2, Stag3, Gm43720, Dnaaf5, ENSMUSG00000086873, Get4, Gpr146, Chlsn, Mafk, Snx8, Iqce, Sdk1, Wipi2, Actb, Zfp12,
Ints15, Gm42501, Usp42, Aimp2, ENSMUSG00000079109, Tecpr1, Gm43267, Bri3, Cdk8, Usp12, ENSMUSG00000104845, Gtf3a, Pan3, Slc7a1, Gm15408, Hmgb1, Hsph1, Pds5b, ENSMUSG00000097321, Asns, Mios, Tes, Gm15473, Capza2, Ing3,
Pot1a, ENSMUSG00000043340, Gm42547, Zfp800, Snd1, Prrt4, Impdh1, Hilpda, Ahcyl2, Nrf1, Copg2, ENSMUSG00000085321, Chchd3, Slc35b4, Akr1b10, Agbl3, Cnot4, Nup205, Mtpn, Creb3l2, Trim24, Luc7l2, Tbxas1, Hipk2, Kdm7a
